Organism: Homo sapiens
Source: Rat Genome Database disease ontology annotations
Evidence codes: EXP inferred from experiment; IAGP association of genotype and phenotype

Genes annotated directly (2):
- ATXN8OS (ATXN8 opposite strand lncRNA): EXP from CTD; IAGP from OMIM
- ATXN8 (ataxin 8): EXP from CTD; IAGP from OMIM

Disease: spinocerebellar ataxia 8
An autosomal dominant cerebellar ataxia that is characterized by slowly progressive dysarthria, bradykinesia, nystagmus and loss of coordination, has material basis in mutation in the ATXN80S gene.
Identifier: DOID:0050959
Synonyms: SCA8; spinocerebellar ataxia type 8
Parent terms: is a autosomal dominant cerebellar ataxia
